# carbon-sulfur lyase activity

Organism: Rattus norvegicus
Source: Gene Ontology annotations
Aspect: molecular function
Evidence codes: IEA electronic annotation

Catalysis of the elimination of hydrogen sulfide or substituted H2S.

Genes annotated directly (1):
- Cenpv (centromere protein V): enables, IEA

Further genes annotated to more specific terms (12):
- Mgst3l1 (microsomal glutathione S-transferase 3 like 1)
- Ltc4s (leukotriene C4 synthase)
- Mgst2 (microsomal glutathione S-transferase 2)
- Hccs (holocytochrome c synthase)
- Cth (cystathionine gamma-lyase)
- Glo1 (glyoxalase 1)
- Alox5ap (arachidonate 5-lipoxygenase activating protein)
- Kyat1 (kynurenine aminotransferase 1)
- Kyat3 (kynurenine aminotransferase 3)
- Scly (selenocysteine lyase)
- Gstm4 (glutathione S-transferase mu 4)
- Mgst3 (microsomal glutathione S-transferase 3)

Identifier: GO:0016846
Synonyms: carbon-sulphur lyase activity
Parent terms: is a lyase activity
Child terms with annotated genes: cystathionine gamma-lyase activity (1); holocytochrome-c synthase activity (1); lactoylglutathione lyase activity (1); leukotriene-C4 synthase activity (6); selenocysteine lyase activity (1); L-cystine L-cysteine-lyase (deaminating) activity (1); cysteine-S-conjugate beta-lyase activity (2); homocysteine desulfhydrase activity (1); L-cysteine desulfhydrase activity (1); selenocystathionine gamma-lyase activity (1)
